# immunodeficiency 49

Organism: Homo sapiens
Source: GenCC gene-disease validity submissions

Genes (1):
- BCL11B (BCL11 transcription factor B): limited (autosomal dominant, Ambry Genetics); strong (autosomal dominant, Labcorp Genetics (formerly Invitae)) PMID:29985992 PMID:31347296; limited (unknown, Labcorp Genetics (formerly Invitae)) PMID:27959755 PMID:29985992

Identifier: MONDO:0014981
